ZNF529 (zinc finger protein 529)
Homo sapiens, DoRothEA, low-confidence levels D and E

Confidence scale: A (highest, curated) to E (lowest, predicted from motifs or co-expression)

Confidence E, positive mode of regulation (440):
SMURF2, AGBL3, BTAF1, NDUFAF5, OSGEP, ALG13, AHI1, ZSCAN18, MRPS25, ZNF451, ZDHHC17, POLI, ZDHHC6, VCPKMT, GK5, TMX3, PIGL, ANKRD36, WSB1, HNRNPA1L2, ZNF326, GABPB1, ZNF141, UHRF2, RCOR3,
PRPF39, SFPQ, ZMYM6, IL18BP, GPATCH2, MARCHF1, ZNF140, PPWD1, SLC4A5, RRAGB, SF1, RBM26, GOLGA8A, ZNF880, PELP1, CREBZF, MDM4, CNTD1, MON2, MATR3, CCDC66, ILKAP, THOC1, ZNF26, TNKS,
SLC23A2, PACRGL, SLC25A36, CFAP91, VAMP4, ZNF493, SCML1, RIMKLB, RNPC3, PEX1, INO80D, ZNF736, RBM12B, ZNF484, CPSF6, RFX3, U2AF1, ARMCX4, PNISR, POGZ, THUMPD2, ZNF10, PRPF38A, TEX10, FLVCR1,
RBM28, CCNT1, TRAF5, HNRNPD, FOXJ3, PCGF3, MAPK8, TUBE1, DICER1, CARF, CD47, POU6F1, ENTPD4, ZCCHC8, KANSL3, SP140L, SRRM1, ZC3H6, ATXN3, DPH1, GCFC2, PDE6C, PABIR2, TMEM161B, ZNF226,
SMC5, TRMT13, ZNF527, PAXBP1, DOP1A, FAR1, ALG9, TMEM168, MOB1B, NSMCE4A, PIP5K1A, NUP54, ZKSCAN8, GON4L, RBM39, EEF1AKMT2, ZNF461, NGDN, ECD, CNOT9, ZNF875, ZNF783, ZNF606, SRSF2, TTC32,
SS18, FUBP1, EML4, WDR37, KLHDC1, ZCCHC7, TRIM52, SRSF10, PRDM5, CHIC1, ATAD5, HNRNPL, CCNL1, ATP6V0A2, ALG10B, PHF20L1, HGSNAT, DHX15, MYEF2, AGO3, ZNF333, KIAA1328, WDR33, HPS4, FXYD7,
USP49, ZNF789, CHORDC1, GPCPD1, BRAF, MSH5, LUC7L2, TPP2, EPM2AIP1, ZNF841, TARBP1, U2SURP, N4BP2L2, CEP57, ZNF540, NDST2, ELF2, STRADA, ZNF345, TTC14, CCNT2, FNBP4, LMBR1L, SF3B1, HNRNPH1,
DGKH, MTF2, ZNF397, PNN, ADAT2, PCF11, LRIG2, FUS, TAF11, CEP43, UFM1, C8orf44, TRA2A, ZNF791, TCERG1, SUPV3L1, GPATCH2L, ANKRD36C, YTHDC2, OGA, PTBP2, ZNF12, MICU3, ANKRD36B, DHX36,
ELP2, GET3, SRSF5, USPL1, CENPV, ZNF84, PAN3, OTUD3, FAM76B, WDR75, DCUN1D4, SREK1, ZNF721, ODF2L, RMP64, RBM5, NR2C1, KCNH8, SLC37A3, ODR4, FAHD2A, MOSMO, EOGT, ZNF793, ZNF274,
RAPGEF6, SCAF11, LUC7L3, ZMAT1, ZNF354B, RAB2B, DMTF1, HNRNPA3, TRMT11, PIWIL2, AARSD1, ZNF256, ZNF121, NECAP1, ZMYM2, DDHD1, KCNIP4, SNRPA1, ANGEL2, TMEM266, NEK3, IST1, ZNF280C, DDX55, PRKRIP1,
RBM25, MAU2, B4GALNT2, LENG8, UQCC1, ZNF571, ZNF160, MTR, ZNF266, ZNF614, REV1, MAP4K5, RFXAP, ZNF559, ZNF512, EXOSC8, IKZF5, ZNG1F, G2E3, MRE11, PCNX1, ZRANB2, TBC1D32, SLC4A7, ZNF419,
ZNF567, TMF1, MYSM1, PHF10, ZNF445, CLEC4A, ZNF343, ZNF682, RBMX, SRSF11, GDAP1, ZNF655, RNMT, THAP6, ZNF383, CTDSPL2, DNHD1, ZNF662, DDX17, FAM76A, DCAF16, DNAH14, NUP58, ANKRD10, DDX47,
FYRD1, TMEM41B, BBIP1, SEC61A2, GPALPP1, FKTN, TIMM23B, ZNF578, CFAP69, ZNF773, C1orf52, ZNF483, S100PBP, TRPC1, ZNF621, CEP44, ASB3, MTX3, PRR3, TPH1, ADAM32, SUPT7L, GLMN, DDX39B, PABIR3,
TARDBP, RIF1, MSTO1, METTL3, ZNF549, DDX51, HNRNPDL, RARS2, ZNF302, KHDC4, MAT2A, STARD9, RASA2, TRMT10B, MBTD1, CEP95, KRABD5, SIAH1, N4BP2L1, ZNF568, ZNF700, ZNF337, MRPL34, ZNF706, ZNF587,
ANKDD1A, MAN2C1, ZNF506, ZNG1E, MAPKAPK5, ZNF207, BLOC1S6, IQCB1, TTC17, DCAF8, CEP85L, BCLAF1, GOLGA8B, PPP4R3A, MAML1, MED28, INTU, HSF2, SARNP, MARCHF6, UBAP1L, RC3H1, RINT1, MAP3K7, ARGLU1,
SECISBP2, FZD6, ZBED5, PARP2, SLC25A32, LRCH3, TYW5, ZC3H11D, ZFC3H1, PRPF3, NPIPB5, GSAP, MALT1, RBBP6, AMY2B, ZNF548, BRWD1, PLEKHH2, SMN1, ERVK3-1, GATAD1, GOLGA8N, KPNA5, RPAIN, ABHD18,
DDHD2, ZNF224, SLC30A7, ZNF136, FAM133B, LY6G5B, ZBTB25, MFSD8, ERCC3, SENP5, TAS2R14, CEP83, RUFY2, FBXW7, BBS5, ZNG1C, YTHDC1, NAA25, PIAS2, ANKHD1, ZNF75A, BRD9, PRP4K, SPATA13, DNAJC27,
CAPRIN2, EID2B, ZNF432, PDE7A, BCLAF3, ZNF83, EDRF1, NKTR, SENP6, HYCC2, ZNF566, TVP23C, RBM34, MTPAP, SIN3B
